autosomal dominant intellectual developmental disorder 47
Caenorhabditis elegans, Alliance of Genome Resources disease annotations

An autosomal dominant intellectual developmental disorder that has material basis in heterozygous mutation in the STAG1 gene on chromosome 3q22.

Identifier: DOID:0080238
Synonyms: autosomal dominant mental retardation 47; INTELLECTUAL DISABILITY, AUTOSOMAL DOMINANT 47; MRD47; STAG1-RELATED CONDITION
Parent terms: is a autosomal dominant intellectual developmental disorder
Evidence codes: IEA electronic annotation

Associated genes (1):
- scc-3 (Cohesin subunit scc-3): implicated via orthology, IEA based on STAG1 (Hsa)
